# Ullrich congenital muscular dystrophy 2

Organism: Homo sapiens
Source: Rat Genome Database disease ontology annotations
Evidence codes: IAGP association of genotype and phenotype

An Ullrich congenital muscular dystrophy characterized by joint hypermobility, proximal contractures, and muscle weakness precluding ambulation that has material basis in homozygous mutation in the COL12A1 gene on chromosome 6q.

Genes annotated directly (1):
- COL12A1 (collagen type XII alpha 1 chain): IAGP from ClinVar; IAGP from OMIM; IAGP from ClinVar PMID:16199547; 5 more

Identifier: DOID:0060948
Synonyms: UCMD2
Parent terms: is a Ullrich congenital muscular dystrophy
